Set: TFDP3
Species: Homo sapiens
Database: Enrichr library BioPlex 2017
Set type: proteins that physically interact with the named protein or belong to its complex
Resource: http://bioplex.hms.harvard.edu/

Genes (14):
ALMS1, CCDC88A, DNAJB5, E2F3, E2F4, ERCC6L, HERC1, ITPRID2, KCMF1, KIF11, PLEC, RB1, UBR4, ZNHIT2
